# regulation of cell projection organization

Organism: Homo sapiens
Source: Harmonizome dataset GO Biological Process Annotations 2015
Set type: biological process

Any process that modulates the frequency, rate or extent of a process involved in the formation, arrangement of constituent parts, or disassembly of cell projections. (Gene Ontology, GO_0031344)

Genes (410):
ABL2, ACSL6, ACTR3, ADCY6, ADCYAP1, AGRN, AKT1, AMIGO1, ANAPC2, ANKRD1, APC, APOE, AQP1, ARAP1, ARF6, ARHGAP24, ARHGAP35, ARHGAP4, ARHGDIA, ARHGEF1, ARHGEF7, ARPC2, ARSB, ATF1, ATG3,
ATG5, ATP8A2, ATP8B1, AVIL, BARHL2, BBS4, BCAS3, BDNF, BIN3, BMP5, BMP7, BMPR2, BRK1, C15orf62, CACNA1A, CAMK1, CAMK1D, CAMK2B, CAPRIN1, CAPRIN2, CAPZB, CARMIL1, CBFA2T2, CCDC88A, CCL19,
CCL21, CCR7, CDC20, CDC42, CDC42EP1, CDC42EP2, CDC42EP3, CDC42EP4, CDC42EP5, CDC50A, CDH4, CDK5, CDK5R1, CDKL3, CDKL5, CFL1, CFL2, CHN1, CHRNA3, CHRNB2, CIB1, CIMAP3, CIT, CLRN1, CNR1,
CNTN1, CNTN2, COBL, CORO1B, CPEB3, CRP, CTTN, CUL7, CUX1, CUX2, CXCL12, CYLD, DAB1, DAB2IP, DBN1, DCC, DGUOK, DISC1, DIXDC1, DMTN, DNM2, DPYSL2, DPYSL3, DRAXIN, DSCAM,
DVL1, EFNA1, ENC1, EPHA2, EPHA3, EPHA4, EPHB2, EPHB3, EPS8L1, EPS8L2, ERMN, ESPN, EVI5, EVI5L, EVL, F2RL1, FAM110C, FBXW8, FER, FES, FEZ1, FGF13, FGFR1, FIG4, FKBP1B,
FKBP4, FN1, FNBP1L, FRMD7, FUZ, FYN, GAP43, GATA3, GDI1, GFAP, GFI1, GOLGA4, GORASP1, GPM6A, GPRASP3, GPRC5B, GRID2, GRIN1, GSK3B, HAP1, HDAC2, HGF, HRAS, HRG, ICAM1,
IFT140, IFT20, IFT88, IL1RAPL1, IL2, ILK, INPP5J, ISLR2, IST1, ITGA2, ITGA3, ITGB1, ITM2C, ITPKA, KANK1, KATNA1, KATNB1, KEL, KIAA0319, KIDINS220, KIF13B, KIT, KLF5, KLHL41, KLK6,
KLK8, KNDC1, LCN2, LGALS1, LIMK1, LINGO1, LMTK1, LPAR1, LPAR3, LRP4, LRP8, LRRC4C, LRRK2, LTK, LYN, LZTS1, MACF1, MAG, MAGI2, MAP1B, MAPT, MARK2, MBP, MEF2C, MEGF8,
METRN, MGLL, MIEN1, MOB2, MT3, MTOR, MYO10, MYO3A, MYO3B, NCKAP1, NCS1, NDEL1, NDNF, NDRG4, NEDD4, NEFL, NEFM, NEGR1, NEURL1, NEUROG3, NGEF, NGF, NGFR, NKX6-1, NLGN1,
NLGN3, NPTN, NR2E1, NR2F1, NRCAM, NRP1, NSMF, NTN1, NTRK1, NTRK2, NTRK3, NUMBL, OBSL1, ODAD3, OMG, PACSIN1, PAFAH1B1, PAK3, PALM, PAQR3, PAX6, PDLIM5, PFN1, PFN2, PLD1,
PLK2, PLK5, PLXNA3, PLXNA4, PLXNB1, PLXNB2, PLXNB3, PMP22, PODXL, POU3F2, PPP1R16B, PQBP1, PREX1, PRKCD, PRKCI, PRKD1, PROM2, PSEN1, PTEN, PTK2, PTK2B, PTK6, PTK7, PTPRD, PTPRG,
PTPRO, RAB11A, RAB17, RAB5A, RAB8B, RABGAP1, RAC1, RAC2, RALA, RAP1A, RAP1GAP, RAP1GAP2, RAP2A, RAPGEF1, RAPGEF2, RELN, RET, RHOA, RHOG, RHOQ, RND2, RNF6, ROBO1, ROBO2, RREB1,
RTN4, RTN4R, RUFY3, SARM1, SCARF1, SCN1B, SDC2, SEMA3A, SEMA3F, SEMA4D, SEMA4F, SEMA5A, SEMA7A, SERPINF1, SETX, SEZ6, SGSM3, SH3YL1, SHANK1, SHANK3, SHOX2, SIPA1L1, SKIL, SLC39A12, SLIT1,
SLIT2, SMAD1, SNAP25, SNAPIN, SNX3, SPART, SPHK1, SPOCK1, SPP1, SRC, SRCIN1, SRF, SRGAP2C, SS18L1, SSH1, SSH2, SSH3, STK11, STK24, STK25, STMN2, SYNGAP1, TACSTD2, TBC1D1, TBC1D10A,
TBC1D10B, TBC1D10C, TBC1D13, TBC1D14, TBC1D15, TBC1D16, TBC1D17, TBC1D19, TBC1D2, TBC1D20, TBC1D21, TBC1D22A, TBC1D22B, TBC1D24, TBC1D2B, TBC1D30, TBC1D5, TBC1D7, TBC1D8, TBC1D9B, TBR1, TBX6, TENM1, TENM3, TGFB3,
TGFBR1, THY1, TIAM1, TLX2, TNFRSF12A, TNIK, TNR, TRIM67, TRPV2, TRPV4, TTL, TWF2, UBE2V2, ULK1, ULK2, ULK4, USP17L2, USP6NL, VDAC3, VEGFA, VIL1, VIM, VLDLR, WASF2, WASHC1,
WASL, WDPCP, WDR36, WNT1, WNT3, WNT3A, WNT5A, WNT7A, XK, YWHAH

Link: http://amigo.geneontology.org/amigo/term/GO:0031344
